GO term: ITP metabolic process
Species: Xenopus tropicalis
Database: Gene Ontology annotations
Description: The chemical reactions and pathways involving ITP, inosine triphosphate.
Identifier: GO:0046041
Synonyms: ITP metabolism
Parent terms: is a nucleoside triphosphate metabolic process; is a purine ribonucleotide metabolic process; is a purine ribonucleoside triphosphate metabolic process
Aspect: biological process
Evidence codes: IEA electronic annotation

Genes annotated directly (1):
- ak3 (adenylate kinase 3): acts upstream of or within, IEA
